Organism: Saccharomyces cerevisiae S288C
Source: Gene Ontology annotations
Aspect: molecular function
Evidence codes: IBA biological aspect of ancestor; IMP mutant phenotype; IPI physical interaction

Genes annotated directly (4):
- BFA1 (Bfa1p): enables, IBA
- MTC5 (Mtc5p): enables, IBA
- NUD1 (Nud1p): enables, IMP PMID:23579499; IPI with MOB1 (has input MOB1) PMID:23579499; IBA
- SPC105 (kinetochore-microtubule binding complex subunit SPC105): enables, IBA

Further genes annotated to more specific terms (7):
- SPA2 (Spa2p)
- SPH1 (Sph1p)
- SHO1 (osmosensor SHO1)
- STE5 (Ste5p)
- STE4 (G protein subunit beta)
- PBS2 (mitogen-activated protein kinase kinase PBS2)
- AHK1 (Ahk1p)

GO term: signaling adaptor activity
The binding activity of a molecule that brings together two or more molecules in a signaling pathway, permitting those molecules to function in a coordinated way. Adaptor molecules themselves do not have catalytic activity.
Identifier: GO:0035591
Synonyms: signaling protein recruiting activity; signalling adaptor activity
Parent terms: is a protein-macromolecule adaptor activity
Child terms with annotated genes: MAP kinase scaffold activity (6); signaling receptor complex adaptor activity (1)
